microRNA set: AMIGO1
Species: Homo sapiens
Database: miEAA, NPInter mature

microRNAs (1):
hsa-miR-371a-3p
